ZHX3 (zinc fingers and homeoboxes 3)
Homo sapiens, ChEA3 tissue library, pancreas

Content: genes co-expressed with the factor in samples of this tissue

Co-expressed genes (300):
AMIGO1, SLC23A2, ELAPOR1, CMTM4, GPRASP3, AKAP11, PNMA2, NRCAM, SIK2, SYT13, ANKH, ZMYND11, PCDHGA2, PLCXD3, ACLY, SNAP91, RASGRF1, SYT11, KIF13A, SEPTIN3, SLC4A10, ADCY1, OCRL, CERK, UNC13A,
TMX4, TMED8, PCSK2, SH3GL2, UBR3, STAT3, RAPH1, TMEM178B, CDS2, DNAJC6, GABRB3, SCG2, LONRF2, SLC6A17, PJA2, CREBL2, PPM1E, FMN2, TUNAR, PRPF8, SHISAL1, RAVER2, NCKAP1, KLHDC10, SLC30A8,
SYT7, C6orf89, CYB561D1, ATP6V1B2, ENPP2, CYP2U1, GPR148, PARM1, NFASC, PFKFB2, IDS, DYNLL2, ATP6V0A1, PAM, SCAMP5, SCG3, GPR27, MYO1D, SLC7A8, GNAS, PAFAH1B1, CPLX2, KIF5C, NR3C2, GPRASP1,
RAB3GAP1, CACNA2D2, STXBP1, CERS6, ZFYVE9, UBE3C, KCNMA1, LMBRD2, PPP3CB, GPRASP2, GLP1R, MAP3K15, AL049829.1, PPM1L, CPNE3, MGAT4A, KIF3B, CASR, CD99L2, TMOD2, EPB41L3, MEGF9, SEMA5A, ECPAS, TSPYL5,
TGOLN2, ALDH9A1, HCFC2, RTL5, MAP6, BCL2L2, CHRNB2, PAPSS2, RCAN2, MAGEE1, LRP11, PDE8B, PPP2CB, NOL4, INA, BACE1, PEG3, FITM2, FOXO1, ERO1B, MTMR7, PREPL, ARMCX4, TSHZ1, SLC7A2,
ST8SIA3, KLHL42, SCAMP1, UFL1, SSR1, RAB9B, PCSK1, G6PC2, SLC25A12, CIPC, BCL2L13, SIK3, API5, PTPN11, RCAN3, CREB3L2, RNF6, MPP2, SLC16A9, SPRYD3, STXBP5, SCARB2, PFKM, CHGB, NSF,
HS6ST3, HADH, CPE, DCTN4, SURF4, KIAA0408, ANKRD34C, AP1G1, SYT4, SERINC1, SYN1, KIAA0319, ZNF25, NAP1L2, MTUS2, MADD, TMEM63C, DDHD2, ATP9A, MAFB, WDR47, NR3C1, SYBU, CACNG5, SHISA6,
PNMA8A, MTMR3, SLC38A4, SLC39A6, MIGA1, RTN1, PTPRN, PEX5, ADAR, GNAO1, MFSD6, GDAP1, PDE4DIP, PGR, TMEM179, ZFP28, TSPYL4, TMCC3, SLC4A8, PRKAR1A, DIRAS2, PRUNE2, GTF3C4, ATF6, GGA2,
CSDE1, TEF, NAPB, CLCN4, DOCK3, NUDT12, GPD1L, NBEA, CLCN3, CLTC, RAB39B, LINC02693, SEC24D, SV2A, WSCD2, SCRN1, CNTN1, BPNT2, ENTPD3, SPIRE1, SOCS5, VWA5A, ABCC8, EXOC2, SSTR3,
TGFBR3, CDK5R1, ZHX1, TSPAN7, ANXA7, CHM, NAP1L3, SYP, TAPT1, RCBTB1, VPS37A, PNMA1, SNX13, GPR158, SOCS7, PCMTD2, PKD2, TNKS2, NALF2, GOPC, UNC79, GAD2, SLC9A6, APH1B, ALDH1A1,
WDR7, WI2-1896O14.1, ATP8A1, MEI4, BTRC, SRPRA, APBA1, LDLRAP1, AFF4, NECTIN3, GCG, KIDINS220, RRAGD, ARNT2, GPR119, OSBP, SNX29, SPECC1L, CCDC47, CACNA1B, TEX2, NBR1, SELENOI, SLC17A5, PGRMC2,
ZFP3, STXBP5L, ARHGAP44, RIN2, PCDHAC2, ANXA6, ZBTB38, XKR7, GNG2, CPD, EDARADD, ZDHHC2, PSD3, ENPP4, NEXMIF, ELP1, ATRN, EFR3A, NAP1L5, G3BP2, ANKRD18EP, RGL1, ATMIN, EPM2AIP1, HMGCLL1
